PMC6824562-pone.0224148.s009.xlsx-CR UP VS CS-GeneNames
Homo sapiens, Enrichr library Rummagene signatures

Study: PMC6824562
Set type: gene sets mined from supplementary tables of open-access papers
Resource: https://rummagene.com/

Labelled up (29):
AHNAK, AHNAK2, AKAP11, ANLN, ARHGAP29, CCDC6, CTTNBP2NL, DDX10, DHCR7, ESYT1, FLNC, FMNL2, LIMA1, LMNA, NCBP1, NF1, NMT1, NRBP1, NRDC, PKN2, PLEC, PTPN12, SORBS3, SQSTM1, STMN1,
TJAP1, TMX1, ZNF185, ZYX
